# ureter obstruction

Organism: Mus musculus
Source: Mouse Genome Informatics, Mammalian Phenotype annotations of single-gene genotypes

a partial or total blockage in any part of the ureter causing obstruction of urine flow from the kidney to the urinary bladder; may be congenital, acquired, unilateral, bilateral, acute or chronic

Genes whose perturbation gives this phenotype (8):
- Adamts1 (ADAM metallopeptidase with thrombospondin type 1 motif 1): Adamts1<tm1Mlia>/Adamts1<tm1Mlia> PMID:16061471
- Dym (dymeclin): Dym<Gt(GTR1.3)1Rul>/Dym<Gt(GTR1.3)1Rul> PMID:18852472
- Mocos (molybdenum cofactor sulfurase): Mocos<em2(IMPC)Ics>/Mocos<em2(IMPC)Ics> PMID:35372998
- Pdgfra (platelet derived growth factor receptor, alpha polypeptide): Pdgfra<tm12.1Sor>/Pdgfra<+> PMID:19217431; Pdgfra<tm13.1Sor>/Pdgfra<+> PMID:19217431
- Ret (ret proto-oncogene): Ret<tm11(RET)Jmi>/Ret<tm11(RET)Jmi> PMID:16452504
- Rps9 (ribosomal protein S9): Rps9<tm1.1Geno>/Rps9<tm1.1Geno> PMID:35235349
- Slc3a1 (solute carrier family 3, member 1): Slc3a1<m1Crl>/Slc3a1<m1Crl> PMID:25048459; Slc3a1<tm1Jat>/Slc3a1<tm1Jat> PMID:19484501
- Upk2 (uroplakin 2): Upk2<tm1Tsun>/Upk2<tm1Tsun> PMID:15611339

Identifier: MP:0003587
Synonyms: obstructive uropathy; ureteral obstruction; ureteral stasis; ureteric obstruction
Parent terms: is a abnormal ureter morphology
